GO term: phosphoribosylformylglycinamidine cyclo-ligase activity
Species: Candida tropicalis MYA-3404
Database: Gene Ontology annotations
Description: Catalysis of the reaction: 2-(formamido)-N(1)-(5-phospho-D-ribosyl)acetamidine + ATP = 5-amino-1-(5-phospho-D-ribosyl)imidazole + ADP + 2 H+ + phosphate.
Identifier: GO:0004641
Parent terms: is a cyclo-ligase activity
Aspect: molecular function
Evidence codes: IEA electronic annotation

Genes annotated directly (1):
- ADE5,7 (bifunctional aminoimidazole ribotide synthase/glycinamide ribotide synthase): enables, IEA
